# Barrett esophagus

Organism: Homo sapiens
Source: GenCC gene-disease validity submissions

Genes (2):
- MSR1 (macrophage scavenger receptor 1): limited (unknown, Laboratory for Molecular Medicine); limited (autosomal dominant, PanelApp Australia) PMID:12958598 PMID:21791690
- CTHRC1 (collagen triple helix repeat containing 1): limited (autosomal dominant, Ambry Genetics)

Identifier: MONDO:0013662
